Organism: Arabidopsis thaliana
Source: Gene Ontology annotations
Aspect: molecular function
Evidence codes: IEA electronic annotation

Genes annotated directly (1):
- ECH2: enables, IEA

Further genes annotated to more specific terms (2):
- AT5G59770 (Protein-tyrosine phosphatase-like, PTPLA)
- PAS2 (Protein-tyrosine phosphatase-like, PTPLA)

GO term: (2E)-enoyl-CoA hydratase activity
Catalysis of the reaction: a (3R)-3-hydroxyacyl-CoA = a (2E)-enoyl-CoA + H2O.
Identifier: GO:0080023
Synonyms: (3R)-3-hydroxyacyl-CoA dehydratase activity; 3R-hydroxyacyl-CoA dehydratase activity
Parent terms: is a 3-hydroxyacyl-CoA dehydratase activity
Child terms with annotated genes: very-long-chain (3R)-3-hydroxyacyl-CoA dehydratase activity (2)
